# class II DNA-(apurinic or apyrimidinic site) endonuclease activity

Organism: Drosophila melanogaster
Source: Gene Ontology annotations
Aspect: molecular function
Evidence codes: IDA direct assay

Catalysis of the hydrolysis of ester linkages immediately 5' to an apurinic/apyrimidinic (AP; also called abasic) site within a deoxyribonucleic acid molecule by creating internal breaks, generating a single-strand break with 5'-deoxyribose phosphate and 3'-hydroxyl ends.

Genes annotated directly (3):
- CG6171 (uncharacterized protein): enables, IDA PMID:17396150
- RpLP0 (Ribosomal protein LP0): enables, IDA PMID:8932386
- Rrp1 (Recombination repair protein 1): enables, IDA PMID:7692963

Identifier: GO:0052720
Synonyms: class II DNA-(apurinic or apyrimidinic site) lyase activity
Parent terms: is a DNA-(apurinic or apyrimidinic site) endonuclease activity; is a DNA endonuclease activity, producing 5'-phosphomonoesters
